Organism: Homo sapiens
Source: Human Phenotype Ontology gene annotations

Genes in whose patients this phenotype was looked for and not seen (1):
- TBC1D32 (TBC1 domain family member 32): Alsahan-Harris syndrome (OMIM:621307, 0/6)

Further genes annotated to more specific terms (1):
GATA4

Phenotype: Abnormal corpus cavernosum morphology
A structural anomaly of the corpus cavernosum, the erectile tissue of the penis.
Identifier: HP:0100623
Synonyms: Abnormality of corpus cavernosum
Parent terms: is a Abnormal penis morphology
Child terms with annotated genes: Corpus cavernosum hypoplasia (1)
